# PMC10245950__F12

Organism: Homo sapiens
Source: Harmonizome dataset PFOCR Pathway Figure Associations 2024
Set type: pathway
Association: protein-pathway associations extracted from figures in published literature
Measurement: association by literature curation

Glycolysis in cardiomyocytes is upregulated in the oxaliplatin treated mice (Pathway Figure Optical Character Recognition, )

Genes (17):
- PGK1 (phosphoglycerate kinase 1)
- FBP2 (fructose-bisphosphatase 2)
- HK1 (hexokinase 1)
- ENO3 (enolase 3)
- HK2 (hexokinase 2)
- LDHB (lactate dehydrogenase B)
- PKM (pyruvate kinase M1/2)
- ENO2 (enolase 2)
- ALDOB (aldolase, fructose-bisphosphate B)
- HK3 (hexokinase 3)
- PGAM1 (phosphoglycerate mutase 1)
- GAPDH (glyceraldehyde-3-phosphate dehydrogenase)
- PGAM2 (phosphoglycerate mutase 2)
- GCK (glucokinase)
- ENO1 (enolase 1)
- LDHA (lactate dehydrogenase A)
- ALDOA (aldolase, fructose-bisphosphate A)

Study: PMC10245950
Link: https://pfocr.wikipathways.org/figures/PMC10245950__F12.html
